Organism: Saccharomyces cerevisiae S288C
Source: Gene Ontology annotations
Aspect: molecular function
Evidence codes: IBA biological aspect of ancestor; IDA direct assay; IEA electronic annotation

Genes annotated directly (1):
- SPS19: enables, IDA PMID:9268358; IEA; IBA

GO term: 2,4-dienoyl-CoA reductase (NADPH) activity
Catalysis of the reactions: a 4,5-saturated-(2E)-enoyl-CoA + NADP+ = a (2E,4E)-dienoyl-CoA + H+ + NADPH, and a (2E,4Z)-dienoyl-CoA + H+ + NADPH = a 4,5-saturated-(2E)-enoyl-CoA + NADP+.
Identifier: GO:0008670
Parent terms: is a oxidoreductase activity, acting on the CH-CH group of donors, NAD or NADP as acceptor
